Cyclocephaly
Homo sapiens, DisGeNET, all sources

UMLS: C0266667
Class: Congenital Abnormality

Score 0.3 or more (1):
- SHH (sonic hedgehog signaling molecule)

Score 0.1 to 0.3 (19):
RAB18 TBC1D20 SIX3 FGF8 FGFR1 GAS1 GLI2 NODAL OTX2 PRRX1 PTCH1 CRIPTO TGIF1 ZIC2 FOXH1 DLL1 CDON SUFU DISP1

Score below 0.1, mostly text-mined (15):
AIRE HPE1 LSS SMAD2 PITX2 PWP2 RTN2 SLC20A2 SOX11 TSC1 BCAR3 EDDM3A CDCA7L GRHL3 EDDM3B
